GadX iModulon
Escherichia coli K-12 MG1655, iModulonDB, dataset precise1k

Regulator: RpoS and GadX
Function: Glutamate-dependent acid resistance system; multidrug efflux
Category: Uncharacterized
Overlap with the known regulon: precision 67%, recall 38%
Method: independent component analysis of an RNA expression compendium
Expression variance explained: 0.21%

Member genes:
- ybaT (b0486): putative transporter YbaT [Amino acid transport and metabolism]
- gadC (b1492): L-glutamate:4-aminobutyrate antiporter [Amino acid transport and metabolism]
- cnu (b1625): H-NS- and StpA-binding protein [Transcription]
- yhiM (b3491): inner membrane protein with a role in acid resistance [Function unknown]
- hdeB (b3509): periplasmic acid stress chaperone [Cell wall/membrane/envelope biogenesis]
- hdeA (b3510): HdeA monomer, chaperone active form [Cell wall/membrane/envelope biogenesis]
- mdtE (b3513): multidrug efflux pump membrane fusion protein MdtE [Cell wall/membrane/envelope biogenesis]
- mdtF (b3514): multidrug efflux pump RND permease MdtF [Defense mechanisms]
- aidB (b4187): putative acyl-CoA dehydrogenase AidB [Lipid transport and metabolism]
